Organism: Homo sapiens
Source: singleCellBase
Tissue: Embryoid body

Markers, PMID 30827876 (2):
PTN, FRZB

Cell type: Liver, Embryoid body
Papers: Single-Cell RNA Sequencing of Human Embryonic Stem Cell Differentiation Delineates Adverse Effects of Nicotine on Embryonic Development
